Organism: Homo sapiens
Source: GenCC gene-disease validity submissions

Genes (3):
- PAX8 (paired box 8): supportive (autosomal dominant, Orphanet) PMID:11232006 PMID:11502839
- SLC26A4 (solute carrier family 26 member 4): supportive (autosomal dominant, Orphanet) PMID:24248179
- TSHR: supportive (autosomal dominant, Orphanet) PMID:25153578 PMID:25905381

Disease: thyroid hypoplasia
Identifier: MONDO:0019861
